# WAY-386756

Organism: Homo sapiens
Source: Probes & Drugs

Targets (14):
- ALDH1A1 (aldehyde dehydrogenase 1 family member A1): biochemical pActivity 4.6
- CASP1 (caspase 1): biochemical pActivity 5.0
- CASP7 (caspase 7): biochemical pActivity 4.9
- CYP1A2 (cytochrome P450 family 1 subfamily A member 2): biochemical pActivity 5.2
- CYP2C19 (cytochrome P450 family 2 subfamily C member 19): biochemical pActivity 4.9
- CYP2C9 (cytochrome P450 family 2 subfamily C member 9): biochemical pActivity 4.9
- CYP3A4 (cytochrome P450 family 3 subfamily A member 4): biochemical pActivity 5.35
- GAA (alpha glucosidase): biochemical pActivity 4.45
- GLA (galactosidase alpha): biochemical pActivity 4.75
- HPGD (15-hydroxyprostaglandin dehydrogenase): biochemical pActivity 4.55
- HSD17B10 (hydroxysteroid 17-beta dehydrogenase 10): biochemical pActivity 4.5
- HTT (huntingtin): biochemical pActivity 4.9
- KDM4E (lysine demethylase 4E): biochemical pActivity 4.5
- LEF: biochemical pActivity 5.4
